Organism: Arabidopsis thaliana
Source: Plant Cistrome DAP-seq (O'Malley et al. 2016) (part 1 of 2)
Assay: DAP-seq on PCR-amplified, unmethylated leaf genomic DNA
Peaks: 14502
Target rule: peak summit from 1,000 bp upstream to 200 bp downstream of the gene start

Genes with a peak near their start (3475):
4CL1, 4CL3, AAE15, AAE16, AAE18, AAE2, AARE, ABA4, ABCB1, ABCB15, ABCB20, ABCB26, ABCB28, ABCB7, ABCG16, ABCG23, ABCG26, ABCG32, ABCG33, ABCG34, ABCG6, ABCI12, ABCI13, ABCI14, ABCI15,
ABCI19, ABH1, ABI2, ACA7, ACBP2, ACD32.1, ACLA-1, ACLA-3, ACLB-1, ACP1, ACR11, ACR6, ACR7, ACYB-2, ADF4, ADK1, ADR1, ADSS, ADT1, ADT4, ADT6, AER, AGC1.5, AGL61, AGL75,
AGL83, AGL93, AGO7, AGO9, AGP10, AGP11, AGP17, AGP18, AGP19, AGP2, AGP21, AGP40, AGP9, AHA10, AHP3, AHP5, AIG2, AIP3, AK-HSDH II, AK-LYS1, AKR2B, AL2, ALDH10A9, ALDH3F1, ALDH3H1,
ALDH6B2, ALKBH2, ALY2, AMI1, AMS, AMSH2, AN, ANX2, AO1, AO4, AOP3, APE1, APG1, APG2, APG5, APG7, APK, APL1, APR1, APS2, APS4, APT4, APX1, APX5, AR192,
ARA-2, ARA7, ARAC5, ARF1, ARF17, ARFA1F, ARI8, ARR3, AS2, ASD1, ASF1B, ASG1, ASG4, ASL9, ASP4, ASP5, AT-HSFA5, AT1G01115, AT1G01225, AT1G01230, AT1G01350, AT1G01630, AT1G02030, AT1G02110, AT1G02420,
AT1G02540, AT1G02550, AT1G02770, AT1G02810, AT1G02952, AT1G03040, AT1G03070, AT1G03520, AT1G03540, AT1G03650, AT1G03660, AT1G03700, AT1G03820, AT1G03920, AT1G04140, AT1G04200, AT1G04300, AT1G04670, AT1G04890, AT1G04985, AT1G05040, AT1G05205, AT1G05270, AT1G05290, AT1G05330,
AT1G05450, AT1G05562, AT1G05650, AT1G05894, AT1G05925, AT1G05980, AT1G06000, AT1G06002, AT1G06010, AT1G06240, AT1G06265, AT1G06270, AT1G06340, AT1G06470, AT1G06540, AT1G06550, AT1G06560, AT1G06700, AT1G06790, AT1G06960, AT1G07020, AT1G07100, AT1G07220, AT1G07300, AT1G07520,
AT1G07660, AT1G07690, AT1G07702, AT1G07795, AT1G07840, AT1G07885, AT1G07901, AT1G08005, AT1G08040, AT1G08050, AT1G08160, AT1G08165, AT1G08710, AT1G08790, AT1G09130, AT1G09176, AT1G09190, AT1G09320, AT1G09460, AT1G09500, AT1G09880, AT1G10095, AT1G10100, AT1G10110, AT1G10150,
AT1G10350, AT1G10800, AT1G10810, AT1G11145, AT1G11230, AT1G11270, AT1G11300, AT1G11340, AT1G11360, AT1G11440, AT1G11630, AT1G11640, AT1G11690, AT1G11785, AT1G11850, AT1G12000, AT1G12050, AT1G12230, AT1G12244, AT1G12411, AT1G12451, AT1G12460, AT1G12500, AT1G12570, AT1G12650,
AT1G13200, AT1G13540, AT1G14060, AT1G14070, AT1G14170, AT1G14430, AT1G14890, AT1G15120, AT1G15140, AT1G15150, AT1G15190, AT1G15200, AT1G15230, AT1G15250, AT1G15270, AT1G15280, AT1G15385, AT1G15405, AT1G15710, AT1G15770, AT1G15825, AT1G15830, AT1G16180, AT1G16310, AT1G16350,
AT1G16480, AT1G16858, AT1G16860, AT1G16870, AT1G16916, AT1G16950, AT1G17285, AT1G17430, AT1G17620, AT1G18090, AT1G18170, AT1G18430, AT1G18720, AT1G18735, AT1G18780, AT1G19130, AT1G19170, AT1G19190, AT1G19485, AT1G19660, AT1G19690, AT1G19720, AT1G19930, AT1G19970, AT1G19980,
AT1G20040, AT1G20100, AT1G20220, AT1G20290, AT1G20490, AT1G20670, AT1G20770, AT1G20816, AT1G20967, AT1G21440, AT1G21470, AT1G21475, AT1G21528, AT1G21530, AT1G21540, AT1G21590, AT1G21630, AT1G21722, AT1G21864, AT1G21990, AT1G22067, AT1G22180, AT1G22290, AT1G22403, AT1G22410,
AT1G22440, AT1G22470, AT1G22651, AT1G22980, AT1G23040, AT1G23220, AT1G23250, AT1G23350, AT1G23390, AT1G23460, AT1G23560, AT1G23590, AT1G23640, AT1G23650, AT1G23710, AT1G23850, AT1G23910, AT1G23970, AT1G23980, AT1G24030, AT1G24110, AT1G24140, AT1G24210, AT1G24267, AT1G24320,
AT1G24330, AT1G24350, AT1G24360, AT1G24560, AT1G24600, AT1G24735, AT1G25530, AT1G25550, AT1G26100, AT1G26160, AT1G26208, AT1G26218, AT1G26300, AT1G26500, AT1G26550, AT1G26590, AT1G26640, AT1G26660, AT1G26796, AT1G26815, AT1G26940, AT1G27050, AT1G27160, AT1G27260, AT1G27435,
AT1G27461, AT1G27670, AT1G27695, AT1G28280, AT1G28281, AT1G28400, AT1G28600, AT1G28680, AT1G28815, AT1G28820, AT1G28830, AT1G29070, AT1G29270, AT1G29290, AT1G29370, AT1G29380, AT1G29460, AT1G29465, AT1G29480, AT1G29500, AT1G29700, AT1G29710, AT1G29720, AT1G29760, AT1G29830,
AT1G29880, AT1G30300, AT1G30320, AT1G30475, AT1G30720, AT1G30750, AT1G30960, AT1G31040, AT1G31319, AT1G31370, AT1G31380, AT1G31390, AT1G31440, AT1G31460, AT1G31490, AT1G31710, AT1G31935, AT1G31960, AT1G32020, AT1G32172, AT1G32520, AT1G33080, AT1G33170, AT1G33250, AT1G33290,
AT1G33350, AT1G33709, AT1G33710, AT1G33810, AT1G33811, AT1G33925, AT1G34047, AT1G34270, AT1G34280, AT1G34350, AT1G34418, AT1G34480, AT1G34640, AT1G35180, AT1G35181, AT1G35333, AT1G35375, AT1G35420, AT1G35516, AT1G35545, AT1G35560, AT1G35830, AT1G36675, AT1G36745, AT1G36942,
AT1G36992, AT1G37020, AT1G43171, AT1G43722, AT1G44191, AT1G44780, AT1G44920, AT1G44970, AT1G44990, AT1G45010, AT1G47280, AT1G47300, AT1G47480, AT1G47570, AT1G47900, AT1G47970, AT1G48060, AT1G48160, AT1G48210, AT1G48510, AT1G48570, AT1G48590, AT1G48820, AT1G48830, AT1G48840,
AT1G48860, AT1G48950, AT1G48980, AT1G48990, AT1G49015, AT1G49230, AT1G49250, AT1G49380, AT1G49390, AT1G49960, AT1G49990, AT1G50020, AT1G50180, AT1G50270, AT1G50691, AT1G50740, AT1G50910, AT1G50930, AT1G50950, AT1G51110, AT1G51210, AT1G51560, AT1G51650, AT1G51730, AT1G51745,
AT1G52100, AT1G52140, AT1G52315, AT1G52343, AT1G52347, AT1G52630, AT1G52660, AT1G52680, AT1G52820, AT1G52860, AT1G53340, AT1G53345, AT1G53360, AT1G53550, AT1G53560, AT1G53780, AT1G53790, AT1G53800, AT1G53801, AT1G53935, AT1G53950, AT1G53970, AT1G54200, AT1G54380, AT1G54385,
AT1G54790, AT1G55040, AT1G55090, AT1G55210, AT1G55365, AT1G55525, AT1G55535, AT1G55830, AT1G55928, AT1G56140, AT1G56230, AT1G56310, AT1G56700, AT1G57650, AT1G57850, AT1G57906, AT1G58090, AT1G58170, AT1G58230, AT1G58242, AT1G59722, AT1G59790, AT1G59970, AT1G60200, AT1G60400,
AT1G60680, AT1G60720, AT1G60783, AT1G61050, AT1G61350, AT1G61400, AT1G61475, AT1G61590, AT1G62030, AT1G62305, AT1G62333, AT1G62421, AT1G62490, AT1G62730, AT1G62978, AT1G63070, AT1G63080, AT1G63100, AT1G63140, AT1G63230, AT1G63240, AT1G63290, AT1G63490, AT1G63550, AT1G63870,
AT1G64020, AT1G64235, AT1G64255, AT1G64460, AT1G64490, AT1G64510, AT1G64580, AT1G64628, AT1G65090, AT1G65270, AT1G65907, AT1G66020, AT1G66060, AT1G66245, AT1G66480, AT1G66650, AT1G66720, AT1G66810, AT1G66820, AT1G66930, AT1G67180, AT1G67280, AT1G67635, AT1G67700, AT1G68070,
AT1G68080, AT1G68200, AT1G68270, AT1G68440, AT1G68568, AT1G68585, AT1G68620, AT1G68660, AT1G68850, AT1G68860, AT1G68960, AT1G69070, AT1G69080, AT1G69910, AT1G70130, AT1G70150, AT1G70340, AT1G70430, AT1G70470, AT1G70570, AT1G70640, AT1G70780, AT1G70782, AT1G70810, AT1G71015,
AT1G71070, AT1G71430, AT1G71691, AT1G72110, AT1G72120, AT1G72175, AT1G72200, AT1G72230, AT1G72240, AT1G72410, AT1G73090, AT1G73110, AT1G73240, AT1G73325, AT1G73450, AT1G73530, AT1G73655, AT1G73885, AT1G73890, AT1G73940, AT1G74050, AT1G74055, AT1G74060, AT1G74240, AT1G74360,
AT1G74545, AT1G74730, AT1G74750, AT1G74820, AT1G74875, AT1G75150, AT1G75160, AT1G75163, AT1G75166, AT1G75170, AT1G75180, AT1G75190, AT1G75290, AT1G75460, AT1G75550, AT1G75560, AT1G75570, AT1G75580, AT1G75620, AT1G75640, AT1G75650, AT1G75670, AT1G75720, AT1G75800, AT1G75810,
AT1G76065, AT1G76070, AT1G76290, AT1G76370, AT1G76550, AT1G76878, AT1G77010, AT1G77100, AT1G77200, AT1G77250, AT1G77280, AT1G77500, AT1G77520, AT1G77682, AT1G77746, AT1G77932, AT1G77992, AT1G78110, AT1G78190, AT1G78230, AT1G78400, AT1G78420, AT1G78530, AT1G78560, AT1G78930,
AT1G78990, AT1G78995, AT1G79010, AT1G79190, AT1G79640, AT1G80360, AT1G80520, AT1G80630, AT1G80745, AT1G80750, AT1G80780, AT1G80865, AT1G80970, AT2G01010, AT2G01023, AT2G01060, AT2G01070, AT2G01175, AT2G01422, AT2G02498, AT2G02520, AT2G02600, AT2G02610, AT2G02835, AT2G03130,
AT2G03370, AT2G03380, AT2G03821, AT2G03913, AT2G04220, AT2G04400, AT2G04790, AT2G04910, AT2G05752, AT2G05755, AT2G05812, AT2G05830, AT2G06040, AT2G06090, AT2G06845, AT2G07687, AT2G07792, AT2G08986, AT2G09838, AT2G10260, AT2G11522, AT2G11773, AT2G11852, AT2G11890, AT2G13125,
AT2G13720, AT2G13950, AT2G14255, AT2G14290, AT2G14520, AT2G14692, AT2G14860, AT2G14870, AT2G15010, AT2G15500, AT2G15580, AT2G15695, AT2G15710, AT2G16250, AT2G16365, AT2G16580, AT2G16586, AT2G16668, AT2G16760, AT2G17020, AT2G17030, AT2G17140, AT2G17170, AT2G17210, AT2G17630,
AT2G17680, AT2G17710, AT2G17990, AT2G18210, AT2G18310, AT2G18320, AT2G18600, AT2G18770, AT2G18890, AT2G18917, AT2G19000, AT2G19385, AT2G19680, AT2G19750, AT2G19960, AT2G20470, AT2G20590, AT2G20870, AT2G20921, AT2G20940, AT2G21100, AT2G21110, AT2G21200, AT2G21237, AT2G21340,
AT2G21385, AT2G21430, AT2G21480, AT2G21570, AT2G21760, AT2G21990, AT2G22110, AT2G22241, AT2G22270, AT2G22370, AT2G22380, AT2G22400, AT2G22420, AT2G22530, AT2G22750, AT2G22760, AT2G22805, AT2G22890, AT2G22905, AT2G22930, AT2G23450, AT2G23690, AT2G23910, AT2G23945, AT2G24280,
AT2G24460, AT2G24545, AT2G24560, AT2G24592, AT2G24600, AT2G24617, AT2G24650, AT2G24700, AT2G24880, AT2G25280, AT2G25355, AT2G25360, AT2G25530, AT2G25590, AT2G25964, AT2G25970, AT2G26090, AT2G26355, AT2G26500, AT2G26620, AT2G26692, AT2G27240, AT2G27285, AT2G27402, AT2G27700,
AT2G27730, AT2G27740, AT2G27750, AT2G27980, AT2G28060, AT2G28105, AT2G28130, AT2G28315, AT2G28410, AT2G28625, AT2G28710, AT2G28770, AT2G28870, AT2G28940, AT2G28960, AT2G28970, AT2G29040, AT2G29070, AT2G29210, AT2G29340, AT2G29360, AT2G29370, AT2G29600, AT2G29628, AT2G29710,
AT2G30000, AT2G30090, AT2G30160, AT2G30310, AT2G30350, AT2G30430, AT2G30850, AT2G31090, AT2G31141, AT2G31210, AT2G31215, AT2G31790, AT2G31800, AT2G31810, AT2G31820, AT2G32050, AT2G32090, AT2G32430, AT2G32750, AT2G33255, AT2G33420, AT2G33430, AT2G33705, AT2G33850, AT2G33855,
AT2G34170, AT2G34186, AT2G34190, AT2G34380, AT2G34590, AT2G34810, AT2G34950, AT2G35120, AT2G35208, AT2G35290, AT2G35380, AT2G35490, AT2G35580, AT2G35585, AT2G35750, AT2G35760, AT2G35765, AT2G35830, AT2G35920, AT2G35945, AT2G36210, AT2G36290, AT2G36295, AT2G36300, AT2G36340,
AT2G36355, AT2G36410, AT2G36480, AT2G36500, AT2G36510, AT2G36570, AT2G36860, AT2G36881, AT2G36980, AT2G37030, AT2G37035, AT2G37478, AT2G37480, AT2G37670, AT2G37980, AT2G38010, AT2G38025, AT2G38030, AT2G38240, AT2G38304, AT2G38365, AT2G38580, AT2G38590, AT2G38646, AT2G38780,
AT2G38890, AT2G38900, AT2G38950, AT2G39110, AT2G39440, AT2G39580, AT2G39630, AT2G39710, AT2G40070, AT2G40113, AT2G40116, AT2G40205, AT2G40250, AT2G40400, AT2G40450, AT2G40650, AT2G40660, AT2G40802, AT2G40820, AT2G40925, AT2G41040, AT2G41160, AT2G41170, AT2G41451, AT2G41473,
AT2G41475, AT2G41730, AT2G41790, AT2G41890, AT2G42060, AT2G42150, AT2G42370, AT2G42390, AT2G42480, AT2G42485, AT2G42670, AT2G42760, AT2G42780, AT2G42835, AT2G42930, AT2G42990, AT2G43030, AT2G43160, AT2G43180, AT2G43220, AT2G43235, AT2G43260, AT2G43261, AT2G43310, AT2G43340,
AT2G43375, AT2G43386, AT2G43390, AT2G43420, AT2G43460, AT2G43700, AT2G43720, AT2G43740, AT2G43745, AT2G43760, AT2G43770, AT2G43780, AT2G43800, AT2G43870, AT2G43871, AT2G44130, AT2G44230, AT2G44250, AT2G44320, AT2G44330, AT2G44410, AT2G44430, AT2G44510, AT2G44630, AT2G44640,
AT2G44660, AT2G44710, AT2G44730, AT2G44760, AT2G45040, AT2G45180, AT2G45290, AT2G45300, AT2G45620, AT2G45685, AT2G45750, AT2G45860, AT2G45870, AT2G45910, AT2G45920, AT2G45930, AT2G45940, AT2G46120, AT2G46170, AT2G46220, AT2G46250, AT2G46290, AT2G46320, AT2G46490, AT2G46520,
AT2G46550, AT2G46560, AT2G46850, AT2G46910, AT2G47320, AT2G47360, AT2G47500, AT2G47530, AT2G47640, AT2G47680, AT2G47895, AT2G48160, AT3G01142, AT3G01310, AT3G01580, AT3G01620, AT3G01660, AT3G01705, AT3G01820, AT3G01830, AT3G01960, AT3G01961, AT3G01980, AT3G02100, AT3G02242,
AT3G02360, AT3G02390, AT3G02670, AT3G02880, AT3G03030, AT3G03140, AT3G03460, AT3G03560, AT3G03580, AT3G03610, AT3G03990, AT3G04160, AT3G04220, AT3G04590, AT3G04780, AT3G04820, AT3G04830, AT3G04920, AT3G04930, AT3G04960, AT3G05060, AT3G05230, AT3G05410, AT3G05425, AT3G05510,
AT3G05600, AT3G05602, AT3G05675, AT3G05685, AT3G05725, AT3G05990, AT3G06035, AT3G06142, AT3G06170, AT3G06200, AT3G06240, AT3G06390, AT3G06435, AT3G06470, AT3G06620, AT3G06665, AT3G06670, AT3G06750, AT3G06870, AT3G07170, AT3G07180, AT3G07185, AT3G07200, AT3G07290, AT3G07750,
AT3G08570, AT3G08630, AT3G08636, AT3G08640, AT3G08740, AT3G08890, AT3G09200, AT3G09430, AT3G09760, AT3G09925, AT3G09980, AT3G10060, AT3G10116, AT3G10120, AT3G10350, AT3G10590, AT3G10840, AT3G10845, AT3G10986, AT3G11000, AT3G11100, AT3G11150, AT3G11160, AT3G11210, AT3G11285,
AT3G11320, AT3G11325, AT3G11395, AT3G11405, AT3G11450, AT3G11460, AT3G11490, AT3G11530, AT3G11560, AT3G11620, AT3G11630, AT3G11780, AT3G11800, AT3G11825, AT3G11890, AT3G12260, AT3G12410, AT3G12430, AT3G12540, AT3G12650, AT3G12950, AT3G13150, AT3G13226, AT3G13228, AT3G13240,
AT3G13335, AT3G13510, AT3G13590, AT3G13760, AT3G13770, AT3G13820, AT3G13840, AT3G14067, AT3G14100, AT3G14120, AT3G14200, AT3G14320, AT3G14380, AT3G14600, AT3G14840, AT3G14910, AT3G15010, AT3G15040, AT3G15070, AT3G15080, AT3G15536, AT3G15578, AT3G15860, AT3G15870, AT3G15920,
AT3G15930, AT3G16010, AT3G16190, AT3G16280, AT3G16650, AT3G16710, AT3G16712, AT3G16880, AT3G16940, AT3G17130, AT3G17500, AT3G17675, AT3G17680, AT3G17800, AT3G17845, AT3G18215, AT3G18870, AT3G18957, AT3G18960, AT3G19120, AT3G19184, AT3G19320, AT3G19360, AT3G19460, AT3G19650,
AT3G20220, AT3G20390, AT3G20510, AT3G20760, AT3G20850, AT3G20898, AT3G20966, AT3G21320, AT3G21470, AT3G21610, AT3G21650, AT3G21690, AT3G21790, AT3G21805, AT3G22100, AT3G22121, AT3G22142, AT3G22150, AT3G22160, AT3G22430, AT3G22450, AT3G22540, AT3G22600, AT3G22620, AT3G23300,
AT3G23350, AT3G23390, AT3G23450, AT3G23460, AT3G23600, AT3G23650, AT3G23740, AT3G23860, AT3G24030, AT3G24068, AT3G24070, AT3G24190, AT3G24230, AT3G24420, AT3G24510, AT3G24518, AT3G24535, AT3G24600, AT3G24610, AT3G24840, AT3G25030, AT3G25640, AT3G25855, AT3G25950, AT3G26110,
AT3G26115, AT3G26235, AT3G26440, AT3G26445, AT3G26700, AT3G26730, AT3G26770, AT3G26850, AT3G26920, AT3G26950, AT3G26960, AT3G27200, AT3G27270, AT3G27360, AT3G27500, AT3G27570, AT3G27600, AT3G27680, AT3G27884, AT3G27968, AT3G28216, AT3G28220, AT3G28440, AT3G28460, AT3G28720,
AT3G29010, AT3G29034, AT3G29080, AT3G29095, AT3G29190, AT3G29195, AT3G29305, AT3G29310, AT3G29330, AT3G29630, AT3G29680, AT3G30222, AT3G30235, AT3G30805, AT3G32160, AT3G32896, AT3G32905, AT3G33393, AT3G33530, AT3G41762, AT3G41768, AT3G41979, AT3G42148, AT3G42150, AT3G42390,
AT3G42728, AT3G43280, AT3G43290, AT3G43291, AT3G43829, AT3G44230, AT3G44280, AT3G44400, AT3G44450, AT3G44700, AT3G44800, AT3G44810, AT3G45040, AT3G45200, AT3G45443, AT3G45490, AT3G45580, AT3G45673, AT3G45680, AT3G45700, AT3G45710, AT3G45880, AT3G45965, AT3G46150, AT3G46160,
AT3G46310, AT3G46410, AT3G46630, AT3G46680, AT3G46720, AT3G46870, AT3G46950, AT3G47170, AT3G47190, AT3G47540, AT3G47836, AT3G47840, AT3G47980, AT3G48060, AT3G48180, AT3G48390, AT3G48400, AT3G48440, AT3G48510, AT3G48550, AT3G48810, AT3G48840, AT3G48860, AT3G48880, AT3G48900,
AT3G49320, AT3G49330, AT3G49440, AT3G49551, AT3G49601, AT3G49650, AT3G49730, AT3G49740, AT3G49790, AT3G49820, AT3G49840, AT3G49890, AT3G49950, AT3G50120, AT3G50123, AT3G50200, AT3G50210, AT3G50400, AT3G50420, AT3G50505, AT3G50650, AT3G50651, AT3G50682, AT3G50685, AT3G50800,
AT3G50840, AT3G50845, AT3G50850, AT3G50860, AT3G51135, AT3G51180, AT3G51220, AT3G51230, AT3G51270, AT3G51360, AT3G51560, AT3G51642, AT3G51644, AT3G51650, AT3G51660, AT3G51930, AT3G52060, AT3G52070, AT3G52130, AT3G52170, AT3G52220, AT3G52230, AT3G52285, AT3G52320, AT3G52350,
AT3G52440, AT3G52460, AT3G52740, AT3G52765, AT3G52790, AT3G53100, AT3G53190, AT3G53220, AT3G53600, AT3G53890, AT3G53980, AT3G54085, AT3G54250, AT3G54360, AT3G54363, AT3G54366, AT3G54530, AT3G54570, AT3G54580, AT3G54630, AT3G54680, AT3G54760, AT3G54910, AT3G54980, AT3G55020,
AT3G55060, AT3G55070, AT3G55140, AT3G55640, AT3G55735, AT3G55780, AT3G55920, AT3G56060, AT3G56140, AT3G56350, AT3G56360, AT3G56410, AT3G56730, AT3G57110, AT3G57250, AT3G57340, AT3G57420, AT3G57440, AT3G57500, AT3G57620, AT3G57785, AT3G57790, AT3G57830, AT3G57840, AT3G57965,
AT3G58210, AT3G58320, AT3G58420, AT3G58600, AT3G58610, AT3G58770, AT3G58830, AT3G58930, AT3G59845, AT3G59940, AT3G60075, AT3G60110, AT3G60238, AT3G60340, AT3G60380, AT3G60450, AT3G60560, AT3G60647, AT3G60650, AT3G60710, AT3G60760, AT3G60920, AT3G61260, AT3G61270, AT3G61389,
AT3G61678, AT3G61680, AT3G61723, AT3G61750, AT3G61755, AT3G61800, AT3G61810, AT3G61980, AT3G62180, AT3G62190, AT3G62220, AT3G62350, AT3G62422, AT3G62590, AT3G62730, AT3G62735, AT3G62870, AT3G62890, AT3G63040, AT3G63090, AT3G63233, AT3G63380, AT3G63400, AT3G63445, AT3G66652,
AT4G00232, AT4G00234, AT4G00238, AT4G00585, AT4G00695, AT4G01290, AT4G01335, AT4G01575, AT4G01740, AT4G02040, AT4G02160, AT4G02200, AT4G02340, AT4G02420, AT4G02655, AT4G02950, AT4G03020, AT4G03040, AT4G03130, AT4G03140, AT4G03170, AT4G03260, AT4G03380, AT4G03405, AT4G03410,
AT4G03480, AT4G03820, AT4G03940, AT4G04670, AT4G04750, AT4G05091, AT4G05095, AT4G05240, AT4G05340, AT4G05620, AT4G05632, AT4G06599, AT4G07380, AT4G07932, AT4G08210, AT4G08270, AT4G08351, AT4G08370, AT4G08760, AT4G08868, AT4G09110, AT4G09587, AT4G09649, AT4G09810, AT4G09880

Regulon: MYB83 binding targets
Family: MYB
Product: myb domain protein 83
GEO sample: GSM1925476
